Organism: Homo sapiens
Source: Harmonizome dataset Sanger Dependency Map Cancer Cell Line Proteomics
Set type: cell line
Association: gene-cell line associations by differential expression of genes across cell lines
Measurement: protein expression by mass spectrometry

Higher abundance (97):
MFN2, ADGRL2, GFM1, BCAT2, PBXIP1, CDH6, PDHB, MTG2, HADHB, PGM2, ECHS1, FIS1, AIFM1, COX4I1, MCCC1, RDH13, ATP1A2, ACADM, ZGPAT, SARS2, IGHVII-60-1, PEX11B, BCKDHA, COXFA4, SRRM1,
MESTP4, IMMT, BCAM, GHDC, RALY, SDHA, PDHA1, AFG3L2, DNAJC11, COX7A2L, ERCC4, RALYL, FH, TLE3, CNP, TMCC3, HMGCL, TSFM, BCKDHB, MSLN, HP1BP3, CNST, KIFBP, CPT2, AIF1L,
THNSL1, PPIG, TOMM20, COX5B, PRPF6, SMPDL3B, TARS2, CGN, LSS, DLD, SAMM50, LOC105377427, LOC440792, ACAD8, COX6C, MTX2, DCAF16, CLPTM1, MFGE8, SCCPDH, NFS1, MT-CO2, DPYD, TFB2M, NUCLEOLINP2,
MCCC2, HADHA, ENDOG, LYRM4, TOMM22, VRK3, MECR, UQCC2, MTX1, PITRM1, SCD5, LRPPRC, KGD4, ATPAF2, LOC102724978, ACO2, CD47, ATAD3A, APOE, PNKP, MRPS7, ISOC2

Lower abundance (98):
- ACTR10 (actin related protein 10)
- ADISSP (adipose secreted signaling protein)
- ANKRD17 (ankyrin repeat domain 17)
- ARFGAP2 (ARF GTPase activating protein 2)
- ASF1A (anti-silencing function 1A histone chaperone)
- BID (BH3 interacting domain death agonist)
- BLTP2 (bridge-like lipid transfer protein family member 2)
- BRD4 (bromodomain containing 4)
- BZW1 (basic leucine zipper and W2 domains 1)
- C11orf58 (chromosome 11 open reading frame 58)
- C8orf33 (chromosome 8 open reading frame 33)
- CCT6A (chaperonin containing TCP1 subunit 6A)
- CDK12 (cyclin dependent kinase 12)
- CENPP (centromere protein P)
- CFAP47 (cilia and flagella associated protein 47)
- CHML (CHM like Rab escort protein)
- COPZ1 (coat protein complex I subunit zeta 1)
- CRYBG1 (crystallin beta-gamma domain containing 1)
- CTPS2 (CTP synthase 2)
- CUL5 (cullin 5)
- DENR (density regulated re-initiation and release factor)
- EFCAB5 (EF-hand calcium binding domain 5)
- EFR3A (EFR3 homolog A)
- EIF2B4 (eukaryotic translation initiation factor 2B subunit delta)
- EIF3C (eukaryotic translation initiation factor 3 subunit C)
- EIF3E (eukaryotic translation initiation factor 3 subunit E)
- EIF3H (eukaryotic translation initiation factor 3 subunit H)
- ENO2 (enolase 2)
- EXOC1 (exocyst complex component 1)
- GCC1 (GRIP and coiled-coil domain containing 1)
- HGH1 (HGH1 cochaperone)
- IFNGR1 (interferon gamma receptor 1)
- IFT122 (intraflagellar transport 122)
- IMPA1 (inositol monophosphatase 1)
- IPO4 (importin 4)
- IPO7 (importin 7)
- IST1 (IST1 factor associated with ESCRT-III)
- ITIH3 (inter-alpha-trypsin inhibitor heavy chain 3)
- KRABD3 (KRAB domain containing 3)
- LDHA (lactate dehydrogenase A)
- LOC101928236 (uncharacterized LOC101928236)
- MAP1S (microtubule associated protein 1S)
- MAP3K3 (mitogen-activated protein kinase kinase kinase 3)
- MAP7D1 (MAP7 domain containing 1)
- MCTS1 (MCTS1 re-initiation and release factor)
- MPP2 (MAGUK p55 scaffold protein 2)
- NACA2 (nascent polypeptide associated complex subunit alpha 2)
- NCDN (neurochondrin)
- NCK1 (NCK adaptor protein 1)
- NDC80 (NDC80 kinetochore complex component)
- NMD3 (NMD3 ribosome export adaptor)
- NRBP1 (nuclear receptor binding protein 1)
- NRCAM (neuronal cell adhesion molecule)
- NUP214 (nucleoporin 214)
- PELO (pelota mRNA surveillance and ribosome rescue factor)
- PIR (pirin)
- PPFIA1 (PPFI scaffold protein A1)
- RAB29 (RAB29, member RAS oncogene family)
- RPL11 (ribosomal protein L11)
- RPL12 (ribosomal protein L12)
- RPL30 (ribosomal protein L30)
- RPL35A (ribosomal protein L35a)
- RPL36A (ribosomal protein L36a)
- RPL8 (ribosomal protein L8)
- RPS10 (ribosomal protein S10)
- RPS13 (ribosomal protein S13)
- RPS18 (ribosomal protein S18)
- RPS19 (ribosomal protein S19)
- RPS23 (ribosomal protein S23)
- RPS24 (ribosomal protein S24)
- RPS25 (ribosomal protein S25)
- RPS26 (ribosomal protein S26)
- RPS7 (ribosomal protein S7)
- RSU1 (Ras suppressor protein 1)
- RUFY1 (RUN and FYVE domain containing 1)
- RWDD3 (RWD domain containing 3)
- SEPHS2 (selenophosphate synthetase 2)
- SHCBP1 (SHC binding and spindle associated 1)
- STAT3 (signal transducer and activator of transcription 3)
- SUSD6 (sushi domain containing 6)
- TCP1 (t-complex 1)
- THOP1 (thimet oligopeptidase 1)
- TRMT5 (tRNA methyltransferase 5)
- TUBB4A (tubulin beta 4A class IVa)
- TXN (thioredoxin)
- TXNDC9 (thioredoxin domain containing 9)
- UBA6 (ubiquitin like modifier activating enzyme 6)
- UBE2B (ubiquitin conjugating enzyme E2 B)
- UBR5 (ubiquitin protein ligase E3 component n-recognin 5)
- UNC45A (unc-45 myosin chaperone A)
- USP10 (ubiquitin specific peptidase 10)
- USP9X (ubiquitin specific peptidase 9 X-linked)
- UXT (ubiquitously expressed prefoldin like chaperone)
- VAC14 (VAC14 component of PIKFYVE complex)
- VPS28 (VPS28 subunit of ESCRT-I)
- VTA1 (vesicle trafficking 1)
- WNK2 (WNK lysine deficient protein kinase 2)
- ZC3H15 (zinc finger CCCH-type containing 15)

Gene list: Caov-4
cell line derived from Ovarian Carcinoma Metastasis (Cell Model Passports, SIDM00918)
Link: https://cellmodelpassports.sanger.ac.uk/passports/SIDM00918
